Organism: Drosophila melanogaster
Source: Alliance of Genome Resources disease annotations
Evidence codes: IEA electronic annotation

Associated genes (4):
- Pde6 (Phosphodiesterase 6): implicated via orthology, IEA based on Pde6c (Mmu)
- CngB (Cyclic nucleotide-gated ion channel subunit B): implicated via orthology, IEA based on CNGB3 (Hsa)
- Galphai (G protein alpha subunit i): implicated via orthology, IEA based on Gnat2 (Mmu), gnat2 (Dre)
- CngA (Cyclic nucleotide-gated ion channel subunit A): implicated via orthology, IEA based on CNGA3 (Hsa)

Further genes annotated to more specific terms (1):
Atf6

Disease: achromatopsia
A color blindness that is characterized by a congenital cone color vision disorder, the inability to perceive color and to achieve satisfactory visual acuity at high light levels has material basis in autosomal recessive inheritance.
Identifier: DOID:13911
Synonyms: ACHM; monochromatism
Parent terms: is a color blindness
Child terms with annotated genes: achromatopsia 2 (1); achromatopsia 3 (1); achromatopsia 7 (1); achromatopsia 4 (1)
